Disease: Agyria
Species: Homo sapiens
Database: DisGeNET, curated associations
UMLS: C1879312
Class: Congenital Abnormality

Associated genes (5):
- PAFAH1B1 (platelet activating factor acetylhydrolase 1b regulatory subunit 1): score 0.41; CTD; 0 papers
- CTNNA2 (catenin alpha 2): score 0.30; CTD; 1 papers
- LAMB1 (laminin subunit beta 1): score 0.30; CTD; 0 papers
- NDE1 (nudE neurodevelopment protein 1): score 0.30; CTD; 0 papers
- TMTC3 (transmembrane O-mannosyltransferase targeting cadherins 3): score 0.30; CTD; 0 papers
